Childhood atopic dermatitis
Homo sapiens, DisGeNET, all sources

UMLS: C1276071
Class: Disease or Syndrome

Score below 0.1, mostly text-mined (13):
- FLG (filaggrin)
- PHF11 (PHD finger protein 11)
- CD14 (CD14 molecule)
- STAT6 (signal transducer and activator of transcription 6)
- TLR2 (toll like receptor 2)
- TLR4 (toll like receptor 4)
- TNF (tumor necrosis factor)
- TPI1 (triosephosphate isomerase 1)
- ARHGEF5 (Rho guanine nucleotide exchange factor 5)
- TIMELESS (timeless circadian regulator)
- POSTN (periostin)
- HAVCR1 (hepatitis A virus cellular receptor 1)
- SETDB2 (SET domain bifurcated histone lysine methyltransferase 2)
